# SIG-M5

Organism: Homo sapiens
Source: Harmonizome dataset Sanger Dependency Map Cancer Cell Line Proteomics
Set type: cell line
Association: gene-cell line associations by differential expression of genes across cell lines
Measurement: protein expression by mass spectrometry

cell line derived from Acute Myeloid Leukemia Tumour (Cell Model Passports, SIDM00396)

Higher abundance (98):
ABCB10 ACSF3 ACTR2 ACTR3 ADISSP ALDH16A1 ALOX5AP ARL8B ARPC1B ARPC2 ARPC3 ARPC4 ARPC5 ASAP1 ATG7 CAAP1 CAB39 CAB39L CDC23 CDC42EP4 CEBPD CSF3 CSTA CYBA CYBB
DDX39A DSP EIF4A1 ETV6 FGF2 GRN HAUS1 HEATR1 HMGN3-AS1 INSR IRF2BP2 KNTC1 LGALS9 LMO7 LOC100129924 LOC102723922 LOC105372503 LYZ MAN2B1 MAP7D3 MAPK14 MEF2D MICAL1 MICALL2 MNDA
MOB2 MTMR14 MYLK MYO5C NDC80 NDUFA9 PCYT1B PHYKPL PLS1 PNP PRKDC PRPF8 PSMD12 PSMD3 PTPN6 PUS1 PWWP2A PYCARD RAPGEF2 RASGRP2 RECQL RETN RIPK1 RNF32 RPL26
RPL3 RPL7 RPS16 RPS9 RTTN S100A8 SBNO1 SCFD2 SERPINB10 SERPINB8 SETD3 SHPK SMCHD1 STAT6 SYNE2 TJAP1 TRIM22 TYMP UBA52 VAMP8 VPS25 VPS36 XRCC5

Lower abundance (99):
- ACADSB (acyl-CoA dehydrogenase short/branched chain)
- ADD1 (adducin 1)
- AK4 (adenylate kinase 4)
- AK9 (adenylate kinase 9)
- AKAP1 (A-kinase anchoring protein 1)
- AKAP8L (A-kinase anchoring protein 8 like)
- ANPEP (alanyl aminopeptidase, membrane)
- ATAD5 (ATPase family AAA domain containing 5)
- BCAP29 (B cell receptor associated protein 29)
- BRCA1 (BRCA1 DNA repair associated)
- C15orf62 (chromosome 15 open reading frame 62)
- CALU (calumenin)
- CAST (calpastatin)
- CBLL1 (Cbl proto-oncogene like 1)
- CCDC134 (coiled-coil domain containing 134)
- CELF1 (CUGBP Elav-like family member 1)
- CMC2 (C-X9-C motif containing 2)
- COPD2
- DDX56 (DEAD-box helicase 56)
- DEGS1 (delta 4-desaturase, sphingolipid 1)
- DHRS1 (dehydrogenase/reductase 1)
- DIAPH3 (diaphanous related formin 3)
- DSTN (destrin, actin depolymerizing factor)
- EMC10 (ER membrane protein complex subunit 10)
- EMC4 (ER membrane protein complex subunit 4)
- GOLIM4 (golgi integral membrane protein 4)
- HEMK2 (HemK methyltransferase 2, ETF1 glutamine and histone H4 lysine)
- HIGD2A (HIG1 hypoxia inducible domain family member 2A)
- HNRNPC (heterogeneous nuclear ribonucleoprotein C)
- HNRNPH3 (heterogeneous nuclear ribonucleoprotein H3)
- HSP90AB2P (heat shock protein 90 alpha family class B member 2, pseudogene)
- HSPA4L (heat shock protein family A (Hsp70) member 4 like)
- ILF3 (interleukin enhancer binding factor 3)
- KIF13B (kinesin family member 13B)
- LIN7C (lin-7 cell polarity scaffold C)
- MACF1 (microtubule actin crosslinking factor 1)
- MAD2L2 (mitotic arrest deficient 2 like 2)
- MARVELD2 (MARVEL domain containing 2)
- MEF2B (myocyte enhancer factor 2B)
- MRPL30 (mitochondrial ribosomal protein L30)
- MYL6B (myosin light chain 6B)
- NFXL1 (nuclear transcription factor, X-box binding like 1)
- NPTN (neuroplastin)
- NR2C2 (nuclear receptor subfamily 2 group C member 2)
- NUDT16 (nudix hydrolase 16)
- PARVB (parvin beta)
- PGRMC1 (progesterone receptor membrane component 1)
- PGRMC2 (progesterone receptor membrane component 2)
- PPP2R5A (protein phosphatase 2 regulatory subunit B'alpha)
- PPP2R5E (protein phosphatase 2 regulatory subunit B'epsilon)
- PRKCB (protein kinase C beta)
- PROCR (protein C receptor)
- RAB18 (RAB18, member RAS oncogene family)
- RAB6A (RAB6A, member RAS oncogene family)
- RACGAP1 (Rac GTPase activating protein 1)
- RAD21 (RAD21 cohesin complex component)
- RBM4 (RNA binding motif protein 4)
- RCN1 (reticulocalbin 1)
- RCN2 (reticulocalbin 2)
- RDH13 (retinol dehydrogenase 13)
- RDX (radixin)
- RHOF (ras homolog family member F, filopodia associated)
- RMDN3 (regulator of microtubule dynamics 3)
- RPL36AP9 (ribosomal protein L36a pseudogene 9)
- RPLP1 (ribosomal protein lateral stalk subunit P1)
- S100A10 (S100 calcium binding protein A10)
- SCAMP4 (secretory carrier membrane protein 4)
- SCFD1 (sec1 family domain containing 1)
- SERPINB1 (serpin family B member 1)
- SLC12A2 (solute carrier family 12 member 2)
- SLC1A5 (solute carrier family 1 member 5)
- SMC1A (structural maintenance of chromosomes 1A)
- SMC3 (structural maintenance of chromosomes 3)
- SMIM20 (small integral membrane protein 20)
- SOX6 (SRY-box transcription factor 6)
- SPECC1 (sperm antigen with calponin homology and coiled-coil domains 1)
- SPTAN1 (spectrin alpha, non-erythrocytic 1)
- SPTBN1 (spectrin beta, non-erythrocytic 1)
- SRR (serine racemase)
- SRSF10 (serine and arginine rich splicing factor 10)
- STEAP3 (STEAP3 metalloreductase)
- STRN4 (striatin 4)
- STX5 (syntaxin 5)
- SYF2 (SYF2 pre-mRNA splicing factor)
- TADA2B (transcriptional adaptor 2B)
- TAF10 (TATA-box binding protein associated factor 10)
- TCN1 (transcobalamin 1)
- TIAL1 (TIA1 cytotoxic granule associated RNA binding protein like 1)
- TMC5 (transmembrane channel like 5)
- TMED1 (transmembrane p24 trafficking protein 1)
- TPMT (thiopurine S-methyltransferase)
- TRAPPC12 (trafficking protein particle complex subunit 12)
- TSPYL1 (TSPY like 1)
- TTC19 (tetratricopeptide repeat domain 19)
- UNC93B1 (unc-93B1 regulator of TLR signaling)
- USP47 (ubiquitin specific peptidase 47)
- VAPB (VAMP associated protein B and C)
- VDAC2 (voltage dependent anion channel 2)
- ZFPL1 (zinc finger protein like 1)

Link: https://cellmodelpassports.sanger.ac.uk/passports/SIDM00396
